solute:potassium antiporter activity
Drosophila melanogaster, Gene Ontology annotations

Catalysis of the active transport of a potassium ion across a membrane by a mechanism whereby two or more species are transported in opposite directions in a tightly coupled process not directly linked to a form of energy other than chemiosmotic energy.

Identifier: GO:0022821
Synonyms: potassium ion antiporter activity
Parent terms: is a potassium ion transmembrane transporter activity; is a metal cation:monoatomic cation antiporter activity
Child terms with annotated genes: calcium, potassium:sodium antiporter activity (5); potassium:proton antiporter activity (5)
Aspect: molecular function
Evidence codes: IGI genetic interaction

Genes annotated directly (1):
- Nha2 (Na[+]/H[+] hydrogen antiporter 2): enables, IGI with SGD:S000002864, SGD:S000004128 PMID:18628302

Further genes annotated to more specific terms (10):
- CG1090 (uncharacterized protein)
- CG12061 (uncharacterized protein)
- CG17167 (uncharacterized protein)
- CG5989 (uncharacterized protein)
- Letm1 (Leucine zipper and EF-hand containing transmembrane protein 1)
- Nckx30C (Nckx30C)
- Nhe1 (Na[+]/H[+] hydrogen exchanger 1)
- Nhe2 (Na[+]/H[+] hydrogen exchanger 2)
- Nhe3 (Na[+]/H[+] hydrogen exchanger 3)
- zyd (zydeco)
